# DNA repair-dependent chromatin remodeling

Organism: Nakaseomyces glabratus CBS 138
Source: Gene Ontology annotations
Aspect: biological process
Evidence codes: IEA electronic annotation

A chromatin remodeling process that allows DNA repair enzyme to access genomic DNA and repair DNA lesions.

Genes annotated directly (2):
- CAGL0C02541g: acts upstream of or within, IEA
- CAGL0J03696g: acts upstream of or within, IEA

Identifier: GO:0140861
Synonyms: DNA damage-dependent chromatin remodelling
Parent terms: is a chromatin remodeling; part of DNA damage response
